Set: Amplification of signal from the kinetochores
Species: Homo sapiens
Database: Harmonizome dataset Reactome Pathways 2024
Link: https://reactome.org/PathwayBrowser/#/R-HSA-141424
Set type: pathway
Association: protein-pathway associations from curated pathways
Measurement: association by literature curation

Genes (94):
PPP2R5B, ZW10, ITGB3BP, CDC20, NDE1, SKA2, CLIP1, CENPF, NUF2, PPP2R5A, XPO1, MAD2L1, PPP2CA, CENPT, CENPU, CENPC, SGO2, CLASP1, DYNLL1, KIF18A, KNTC1, NUP107, AHCTF1, CENPA, SKA1,
CENPN, NUP98, KIF2C, NUP37, INCENP, PPP2R1B, CENPQ, CENPE, PPP2R5E, NUP43, DSN1, MAPRE1, SPC25, CENPP, CENPM, KIF2B, DYNC1LI1, CKAP5, BUB3, NUP85, NDC80, PPP2CB, PMF1, NUP133, NUP160,
SPC24, CDCA8, PPP1CC, TAOK1, DYNC1I1, BUB1, SGO1, PPP2R5C, DYNC1H1, PPP2R1A, CENPK, DYNLL2, ZWINT, CENPH, MIS12, DYNC1I2, SPDL1, MAD1L1, RCC2, KNL1, CLASP2, PLK1, ERCC6L, RPS27, CENPI,
KIF2A, AURKB, SEH1L, DYNC1LI2, PAFAH1B1, PPP2R5D, NSL1, RANBP2, CENPS-CORT, B9D2, SEC13, CENPO, NUDC, RANGAP1, CENPL, NDEL1, BUB1B, BIRC5, ZWILCH
